# 19286929-SuppTable2h

Organism: Homo sapiens
Source: Harmonizome dataset GeneSigDB Published Gene Signatures
Set type: PubMedID
Association: gene-PubMedID associations by PubMedID of publication reporting gene signature
Measurement: association by data aggregation

Genes (88):
- ABCB7 (ATP binding cassette subfamily B member 7)
- ABCD1 (ATP binding cassette subfamily D member 1)
- ABCF3 (ATP binding cassette subfamily F member 3)
- ABCG1 (ATP binding cassette subfamily G member 1)
- AQP4 (aquaporin 4)
- AQP6 (aquaporin 6)
- ATAD1 (ATPase family AAA domain containing 1)
- ATAD2 (ATPase family AAA domain containing 2)
- ATP10A (ATPase phospholipid transporting 10A (putative))
- ATP1A2 (ATPase Na+/K+ transporting subunit alpha 2)
- ATP1A3 (ATPase Na+/K+ transporting subunit alpha 3)
- ATP2C1 (ATPase secretory pathway Ca2+ transporting 1)
- ATP2C2 (ATPase secretory pathway Ca2+ transporting 2)
- ATP5ME (ATP synthase membrane subunit e)
- ATP6V1C2 (ATPase H+ transporting V1 subunit C2)
- ATP7A (ATPase copper transporting alpha)
- ATP8B1 (ATPase phospholipid transporting 8B1)
- CACNA1C (calcium voltage-gated channel subunit alpha1 C)
- CACNB2 (calcium voltage-gated channel auxiliary subunit beta 2)
- CACNG7 (calcium voltage-gated channel auxiliary subunit gamma 7)
- CFTR (CF transmembrane conductance regulator)
- DMAC2L (distal membrane arm assembly component 2 like)
- DNAJC1 (DnaJ heat shock protein family (Hsp40) member C1)
- GJA1 (gap junction protein alpha 1)
- GJA4 (gap junction protein alpha 4)
- GJD2 (gap junction protein delta 2)
- GRIA2 (glutamate ionotropic receptor AMPA type subunit 2)
- GRIA4 (glutamate ionotropic receptor AMPA type subunit 4)
- GRIK2 (glutamate ionotropic receptor kainate type subunit 2)
- HSPA8 (heat shock protein family A (Hsp70) member 8)
- IMMP2L (inner mitochondrial membrane peptidase subunit 2)
- KCND2 (potassium voltage-gated channel subfamily D member 2)
- KCND3 (potassium voltage-gated channel subfamily D member 3)
- KCNJ3 (potassium inwardly rectifying channel subfamily J member 3)
- KCNJ5 (potassium inwardly rectifying channel subfamily J member 5)
- KCNK6 (potassium two pore domain channel subfamily K member 6)
- KCNQ1 (potassium voltage-gated channel subfamily Q member 1)
- KCNT2 (potassium sodium-activated channel subfamily T member 2)
- KCTD2 (potassium channel tetramerization domain containing 2)
- KCTD7 (potassium channel tetramerization domain containing 7)
- MCM5 (minichromosome maintenance complex component 5)
- MCM9 (minichromosome maintenance 9 homologous recombination repair factor)
- MYL7 (myosin light chain 7)
- PDCD5 (programmed cell death 5)
- RAD50 (RAD50 double strand break repair protein)
- RAD51B (RAD51 paralog B)
- RECQL5 (RecQ like helicase 5)
- SCN2A (sodium voltage-gated channel alpha subunit 2)
- SCN3A (sodium voltage-gated channel alpha subunit 3)
- SCN3B (sodium voltage-gated channel beta subunit 3)
- SCN7A (sodium voltage-gated channel alpha subunit 7)
- SLC12A6 (solute carrier family 12 member 6)
- SLC1A3 (solute carrier family 1 member 3)
- SLC24A3 (solute carrier family 24 member 3)
- SLC25A19 (solute carrier family 25 member 19)
- SLC25A27 (solute carrier family 25 member 27)
- SLC26A2 (solute carrier family 26 member 2)
- SLC26A3 (solute carrier family 26 member 3)
- SLC26A4 (solute carrier family 26 member 4)
- SLC2A3 (solute carrier family 2 member 3)
- SLC31A2 (solute carrier family 31 member 2)
- SLC35A5 (solute carrier family 35 member A5)
- SLC35B4 (solute carrier family 35 member B4)
- SLC35F1 (solute carrier family 35 member F1)
- SLC36A1 (solute carrier family 36 member 1)
- SLC36A2 (solute carrier family 36 member 2)
- SLC37A3 (solute carrier family 37 member 3)
- SLC38A5 (solute carrier family 38 member 5)
- SLC39A10 (solute carrier family 39 member 10)
- SLC39A8 (solute carrier family 39 member 8)
- SLC45A4 (solute carrier family 45 member 4)
- SLC4A1 (solute carrier family 4 member 1 (Diego blood group))
- SLC4A1AP (solute carrier family 4 member 1 adaptor protein)
- SLC6A15 (solute carrier family 6 member 15)
- SLC6A6 (solute carrier family 6 member 6)
- SLC7A10 (solute carrier family 7 member 10)
- SLCO1B3 (solute carrier organic anion transporter family member 1B3)
- SLCO2B1 (solute carrier organic anion transporter family member 2B1)
- SLCO4C1 (solute carrier organic anion transporter family member 4C1)
- SLCO5A1 (solute carrier organic anion transporter family member 5A1)
- SMARCAL1 (SNF2 related chromatin remodeling annealing helicase 1)
- SMC4 (structural maintenance of chromosomes 4)
- SMYD1 (SET and MYND domain containing 1)
- TBC1D5 (TBC1 domain family member 5)
- TMC1 (transmembrane channel like 1)
- TRPC4 (transient receptor potential cation channel subfamily C member 4)
- TRPM3 (transient receptor potential cation channel subfamily M member 3)
- ZFYVE16 (zinc finger FYVE-type containing 16)

Study: PMID:19286929
Link: http://genesigdb.org/genesigdb/signaturedetail.jsp?signatureId=19286929-SuppTable2h
